# chemical compound accumulation: increased (glycerophospholipid)

Organism: Saccharomyces cerevisiae S288C
Source: Saccharomyces Genome Database phenotype annotations

Genes whose perturbation gives this phenotype (1):
- UBX2 (Ubx2p): null, classical genetics, increase of glycerophospholipids with two saturated acyl chains at the expense of glycerophospholipi PMID:23891562

Parent terms: is a chemical compound accumulation: increased
